NIP7
Homo sapiens, miEAA, miRTarBase mature

microRNAs (48):
- hsa-miR-100-5p
- hsa-miR-106a-3p
- hsa-miR-122-5p
- hsa-miR-124-3p
- hsa-miR-1297
- hsa-miR-130a-3p
- hsa-miR-130b-3p
- hsa-miR-183-5p
- hsa-miR-26a-5p
- hsa-miR-26b-5p
- hsa-miR-301a-3p
- hsa-miR-301b-3p
- hsa-miR-30a-5p
- hsa-miR-3135b
- hsa-miR-3150a-5p
- hsa-miR-3150b-5p
- hsa-miR-3187-3p
- hsa-miR-3652
- hsa-miR-3663-5p
- hsa-miR-3666
- hsa-miR-371a-5p
- hsa-miR-371b-5p
- hsa-miR-372-5p
- hsa-miR-373-5p
- hsa-miR-376a-3p
- hsa-miR-376b-3p
- hsa-miR-4295
- hsa-miR-4430
- hsa-miR-4435
- hsa-miR-4465
- hsa-miR-454-3p
- hsa-miR-4701-5p
- hsa-miR-4755-3p
- hsa-miR-504-3p
- hsa-miR-5197-5p
- hsa-miR-548m
- hsa-miR-548s
- hsa-miR-5697
- hsa-miR-588
- hsa-miR-593-5p
- hsa-miR-6131
- hsa-miR-615-3p
- hsa-miR-616-5p
- hsa-miR-6513-3p
- hsa-miR-6843-3p
- hsa-miR-6848-3p
- hsa-miR-767-5p
- hsa-miR-8057
